# Charcot-Marie-Tooth disease type 4B1

Organism: Danio rerio
Source: Alliance of Genome Resources disease annotations
Evidence codes: IEA electronic annotation

A Charcot-Marie-Tooth disease type 4 that has material basis in mutation in the gene encoding the myotubularin-related protein-2 (MTMR2).

Associated genes (4):
- mtmr1b (myotubularin related protein 1b): implicated via orthology, IEA based on mtm (Dme)
- mtmr1a (myotubularin related protein 1a): implicated via orthology, IEA based on mtm (Dme)
- mtmr2 (myotubularin related protein 2): implicated via orthology, IEA based on MTMR2 (Hsa), Mtmr2 (Mmu), mtm (Dme)
- mtm1 (myotubularin 1): implicated via orthology, IEA based on mtm (Dme)

Identifier: DOID:0110191
Synonyms: autosomal recessive Charcot-Marie-Tooth disease with focally folded myelin sheaths type 4B1; Charcot-Marie-Tooth disease, demyelinating, type 4B1; Charcot-Marie-Tooth disease, type 4B; Charcot-Marie-Tooth neuropathy, type 4B1; CMT4B; CMT4B1
Parent terms: is a Charcot-Marie-Tooth disease type 4; is a autosomal recessive disease
